# tuberculosis, pulmonary

Organism: Homo sapiens
Source: Harmonizome dataset GAD Gene-Disease Associations
Set type: disease
Association: gene-disease associations curated from genetic association studies
Measurement: genetic association by data aggregation from genome-wide association and other genetic association studies

Genes (55):
ABCB1, ACE, AGTR1, AGTR2, AKT1, ALOX5, CCL2, CCL5, CD14, CD209, CTSZ, CYP1A1, CYP2C19, CYP2C9, CYP2D6, DNAH8, FCGR2A, FCGR3A, GSTM1, GSTT1, HLA-A, HLA-B, HLA-DQB1, HLA-DRB1, IFNG,
IFNGR1, IL10, IL12A, IL12B, IL18, IL1B, IL1RN, IL2, IL4, IL6, IRGM, LTA, MBL2, MC3R, MCL1, MIF, MMP1, MMP9, NAT2, NOD2, NOS2, P2RX7, PTPN22, SLC11A1, TGFB1,
TLR2, TLR4, TLR8, TNF, VDR
